# F-bar domain binding

Organism: Nakaseomyces glabratus CBS 138
Source: Gene Ontology annotations
Aspect: molecular function
Evidence codes: IEA electronic annotation

Binding to an F-BAR domain of a protein, a domain of about 60 residues that occurs in a wide range of cytoskeletal proteins.

Genes annotated directly (1):
- CAGL0J08206g: enables, IEA

Identifier: GO:1990808
Parent terms: is a protein domain specific binding
